complex cortical dysplasia with other brain malformations 12
Drosophila melanogaster, Alliance of Genome Resources disease annotations

A complex cortical dysplasia with other brain malformations characterized by severe to profound neurodevelopmental delay with absent speech, central hypotonia, peripheral spasticity, cortical visual impairment, and dysmorphic craniofacial features that has material basis in homozygous or compound heterozygous mutations in the CAMSAP1 gene on chromosome 9q34.

Identifier: DOID:0061141
Synonyms: CAMSAP1-RELATED NEURONAL MIGRATION DISORDER; CDCBM12; CORTICAL DYSPLASIA, COMPLEX, WITH OTHER BRAIN MALFORMATIONS 12
Parent terms: is a autosomal recessive disease; is a complex cortical dysplasia with other brain malformations
Evidence codes: IEA electronic annotation

Associated genes (1):
- Patronin (patronin): implicated via orthology, IEA based on CAMSAP1 (Hsa)
